microRNA set: regulation of peptide hormone secretion (GO:0090276)
Species: Mus musculus
Database: miEAA, GO Annotations indirect mature

microRNAs (6):
- mmu-miR-329-3p
- mmu-miR-466q
- mmu-miR-362-3p
- mmu-let-7a-5p
- mmu-miR-196a-5p
- mmu-miR-33-5p
